HOMIDIUM
Homo sapiens, DGIdb

Targets (8):
- VDR (vitamin D receptor): DTC
- EHMT2 (euchromatic histone lysine methyltransferase 2): DTC
- POLI (DNA polymerase iota): DTC
- RECQL (RecQ like helicase): DTC
- POLK (DNA polymerase kappa): DTC
- MAPT (microtubule associated protein tau): DTC
- FEN1 (flap structure-specific endonuclease 1): DTC
- THRB (thyroid hormone receptor beta): DTC
